# familial episodic pain syndrome 1

Organism: Xenopus tropicalis
Source: Alliance of Genome Resources disease annotations
Evidence codes: IEA electronic annotation

A familial episodic pain syndrome characterized by onset in infancy of episodic debilitating upper body pain triggered by fasting, cold, and physical stress that has material basis in heterozygous mutation in the TRPA1 gene on chromosome 8q13.

Associated genes (1):
- trpa1 (transient receptor potential cation channel, subfamily A, member 1): implicated via orthology, IEA based on TRPA1 (Hsa)

Identifier: DOID:0111729
Synonyms: FAMILIAL EPISODIC PAIN SYNDROME WITH PREDOMINANTLY UPPER BODY INVOLVEMENT; FEPS1; TRPA1-RELATED CONDITION
Parent terms: is a autosomal dominant disease; is a familial episodic pain syndrome
